# SF295

Organism: Homo sapiens
Source: Harmonizome dataset COSMIC Cell Line Gene Mutation Profiles
Set type: cell line
Association: gene-cell line associations by mutation of gene in cell line
Measurement: gene mutation by data aggregation

Genes (414):
AADAC, ABCA9, ABCC9, ABI2, ABI3BP, ACSL6, ACSS3, ACTRT3, ACVR1, ADAM23, ADAMTS16, ADAMTS5, ADGRF5, ADGRG2, AGRN, AHDC1, ALDH2, ALPG, AMBN, AMPD1, AMY2B, ANKAR, ANKRD36, ANKRD36C, ARFGAP1,
ARHGAP5, ARHGEF10L, ARSI, ASPM, ATAD3A, ATOH1, AZU1, B4GALT6, BARHL2, BCOR, BMP15, BMP5, BOC, BOD1L1, BRD10, BRDT, C7, CACNA2D3, CADM2, CADPS2, CASP8AP2, CBLN1, CCDC146, CCDC191, CCDC30,
CCDC88B, CCDC89, CDCA7L, CDH9, CDK14, CELF4, CEP95, CER1, CES3, CFAP52, CFAP53, CFH, CFTR, CHD2, CHD7, CHIA, CHTF18, CIAO1, CILK1, CLP1, CLRN1, CLTC, CNTN4, CNTNAP5, COA4,
COL1A1, COL25A1, COL6A3, CR2, CSE1L, CTNNAL1, CTRB1, CUEDC1, CYP11B2, CYP20A1, DAPK1, DBR1, DDOST, DDX12P, DGAT2L6, DHRS4, DHRS7C, DIAPH1, DLG2, DNAH3, DNAH9, DNHD1, DNTT, DOP1B, DPP6,
DRC10, DSP, EARS2, ECE2, ECEL1, EFHB, ENO3, ERAP2, ERCC6, ESPL1, EXD2, F8, FAM47A, FAM47C, FAN1, FANCA, FAP, FAT2, FBXO24, FBXO31, FBXO43, FER, FERMT1, FGF3, FLG,
FLII, FLNA, FMN2, FOXRED2, FRAS1, FRG1, FRMPD3, GABRB1, GABRE, GARIN4, GATM, GIGYF1, GJA4, GNB4, GNL3, GPR146, GPR27, GPT2, GRID2IP, GRM7, GSE1, GTF3C1, H3C2, HACD2, HAPLN3,
HERC4, HIPK3, HLA-C, HMGN1, HTT, IBTK, ICA1L, IGF2-AS, IGFBPL1, IK, IL18, IL21, IL33R, ILF3, INPP4A, INTS4, INTS6, IQUB, IRAK1BP1, IRF2BP2, IRGC, ITGA2, ITGA2B, ITPR1, ITPR2,
KALRN, KAT2B, KCNA5, KCNH3, KCNJ8, KCNMB3, KCNQ1, KCNS2, KCNT2, KDM3B, KEL, KIAA1549, KMT2C, KRTAP4-7, KRTAP4-9, KYAT3, LAPTM4B, LATS1, LCE2D, LIMCH1, LIPK, LNX1, LOXHD1, LPIN3, LRFN1,
LRP1, LRRC3B, LRRC41, LRRIQ1, LRRN1, LST1, LTA4H, MAG, MAGI1, MAP3K1, MAP3K12, MAP3K21, MAP4K4, MAPKAPK2, MASP1, MC3R, MCM2, MCM9, MIA2, MLH3, MMAB, MOB3A, MRPL12, MS4A10, MSH4,
MSTO1, MUC13, MUC16, MUC19, MUC4, MUTYH, MXRA5, MYO1D, MYO7B, MYOM3, NAPEPLD, NAT10, NBAS, NCAPG2, NCK2, NCOR2, NDUFA3, NECTIN3, NEU2, NIPBL, NISCH, NLRC5, NMUR2, NOL10, NOTUM,
NR1D1, NSD2, NTN3, NUP160, NXPE4, OBSL1, OLFM1, OR1C1, OR1F1, OR2T6, OR6C74, OSBPL1A, OSBPL3, OVCH1, P2RY1, PAK3, PCDH15, PCDHA3, PCDHB10, PCDHB12, PCDHGB4, PCLO, PDE4DIP, PDE7A, PDS5A,
PDZD4, PEX14, PHF2, PHF20L1, PIGM, PLA2R1, PLEKHG3, PLIN4, PLP1, PNLDC1, PNLIPRP1, POC1B, POM121, POU2F2, PRAMEF17, PRDM4, PRR23C, PTEN, PTK2B, PTPDC1, PTPN18, PTPRB, PTPRZ1, PWP1, PXMP2,
RAB11FIP4, RAB35, RAET1G, RALGAPA2, RASGRP4, RBM15, RELN, RFC2, RGMA, RHPN2, RNF213, RPL23A, RPL7L1, RPN2, RPS6KA1, RRBP1, RTN1, RYR2, RYR3, S100A14, SACM1L, SCN10A, SCN2A, SCN7A, SEC23A,
SEC31A, SEL1L, SERPINA7, SFI1, SFRP5, SGMS2, SI, SIGLEC12, SLC12A3, SLC14A1, SLC16A6, SLC25A47, SLITRK3, SMARCA5, SNRNP35, SP4, SPATA9, SPTA1, SPTBN4, SRRT, SSC5D, SSNA1, SSX2IP, ST18, STARD6,
STXBP5L, SVOPL, SYNDIG1, SYNE1, TAF15, TBC1D13, TBC1D9, TDRD5, TEX30, THADA, THOC2, TLN2, TM7SF3, TMCO6, TMEM119, TMEM184C, TMEM86B, TMPRSS3, TMPRSS9, TNK2, TP53, TRAF3IP2, TRIM51, TSNARE1, TTC16,
TTC6, TTF2, TUBB7P, UBA6, UBE2O, UCHL5, UGT2B4, USH1C, USP25, USP32, UTP20, VAX1, VCF2, VPS13D, VWF, WDR72, WDR87, WHRN, ZC3H14, ZHX3, ZMAT4, ZNF17, ZNF18, ZNF248, ZNF253,
ZNF287, ZNF492, ZNF528, ZNF587, ZNF611, ZNF662, ZNF667, ZNF711, ZNF729, ZNF772, ZNF780B, ZNF799, ZNF816, ZSCAN5B
